# WDR7

Organism: Homo sapiens
Source: Harmonizome dataset Pathway Commons Protein-Protein Interactions
Set type: interacting protein
Association: protein-protein associations from low-throughput or high-throughput protein-protein interaction data
Measurement: association by data aggregation

WD repeat domain 7. This gene encodes a member of the WD repeat protein family. WD repeats are minimally conserved regions of approximately 40 amino acids typically bracketed by gly-his and trp-asp (GH-WD) that may facilitate formation of heterotrimeric or multiprotein complexes. Members of this family are involved in a variety of cellular processes, including cell cycle progression, signal transduction, apoptosis, and gene regulation. The encoded protein forms the beta subunit of rabconnectin-3 and binds directly with Rab3A GDP/GTP exchange protein and indirectly with Rab3A GDP/GTP activating protein; these proteins are regulators of Rab3 small G protein family members involved in control of the calcium-dependant exocytosis of neurotransmitters. Alternatively spliced transcript variants encoding different isoforms have been described. [provided by RefSeq, Jul 2008] (NCBI Entrez Gene Database, 23335)

Genes (2):
RAB3GAP1, DMXL2

Link: http://www.ncbi.nlm.nih.gov/gene/23335
